Organism: Mus musculus
Source: MSigDB 2026.2.Mm, Mammalian Phenotype Ontology

Members (11):
Adap1, Arpc1b, Bach2, Cog6, Cxcr2, Fbxw26, Gmds, Pepd, Sik3, Spink14, Tmem127

Set: MP_ABNORMAL_MEMORY_MARKER_NK_CELL_NUMBER
anomaly in the number of memory-marker NK cells with a CD44+ CD62L- phenotype
Exact source: MP:0013425
